GO Biological Process Annotations 2025
Organism: Homo sapiens
Source: Harmonizome
curated annotations of genes with biological processes

positive regulation of heme biosynthetic process: ABCB10, ABCB7, SLC6A9
negative regulation of glucokinase activity: MAP4K5, MIDN, PRKN
  Any process that stops, prevents, or reduces the frequency, rate or extent of glucokinase activity, the catalysis of the transfer of a phosphate group, usually from ATP, to a glucose molecule. (Gene Ontology, GO_0033132)
regulation of adherens junction organization: ADD1, BMP6, PTPN23, RDX, VEGFA
  Any process that modulates the frequency, rate or extent of adherens junction organization. (Gene Ontology, GO_1903391)
negative regulation of membrane invagination: CD300A
negative regulation of transcription initiation-coupled chromatin remodeling: KDM1A, L3MBTL3, SAMD1
regulation of deacetylase activity: CREB3L4
regulation of ubiquinone biosynthetic process: ADCK2, PPTC7
negative regulation of exonuclease activity: TERF1, TERF2
negative regulation of sarcomere organization: CAV3
  Any process that decreases the rate, frequency or extent myofibril assembly by organization of muscle actomyosin into sarcomeres. The sarcomere is the repeating unit of a myofibril in a muscle cell, composed of an array of overlapping thick and thin filaments between two adjacent Z discs. (Gene Ontology, GO_0060299)
regulation of membrane tubulation: ASAP1, ATP10A, DNM2, SH3GLB1, WASL
  Any process that modulates the frequency, rate or extent of membrane tubulation. (Gene Ontology, GO_1903525)
negative regulation of centriole elongation: CHMP2A, POC5
  Any process that stops, prevents or reduces the frequency, rate or extent of centriole elongation. (Gene Ontology, GO_1903723)
regulation of L-dopa biosynthetic process: PARK7
  Any process that modulates the frequency, rate or extent of L-dopa biosynthetic process. (Gene Ontology, GO_1903195)
negative regulation of citrulline biosynthetic process: ATP2B4
  Any process that stops, prevents or reduces the frequency, rate or extent of citrulline biosynthetic process. (Gene Ontology, GO_1903249)
negative regulation of viral life cycle: BST2, ARK2N, CSNK2B, IL32, PPIA, TRIM15
regulation of citrulline biosynthetic process: ATP2B4
  Any process that modulates the frequency, rate or extent of citrulline biosynthetic process. (Gene Ontology, GO_1903248)
negative regulation of cytokine activity: IL10, NOG
  Any process that decreases the rate, frequency or extent of the activity of a molecule that controls the survival, growth, differentiation and effector function of tissues and cells. (Gene Ontology, GO_0060302)
telomeric DNA-containing double minutes formation: ERCC1, ERCC4
positive regulation of mitotic recombination: ERCC2
positive regulation of membrane permeability: DEFA5, JAM3, LAPTM5, MYLK3
neurofilament cytoskeleton organization: SOD1
  A process that is carried out at the cellular level which results in the assembly, arrangement of constituent parts, or disassembly of cytoskeletal structures comprising neurofilaments and their associated proteins. (Gene Ontology, GO_0060052)
protein localization to Cajal body: DKC1, WRAP53
negative regulation of phospholipase activity: ANGPTL3, ANXA8L1, PLA2R1, RGS2
  Any process that decreases the frequency, rate or extent of phospholipase activity, the hydrolysis of a phospholipid. (Gene Ontology, GO_0010519)
protein localization to ciliary inversin compartment: INVS
regulation of quinolinate biosynthetic process: ACMSD
positive regulation of DNA strand elongation: POT1
  Any process that increases the rate, frequency or extent of DNA strand elongation. DNA strand elongation is the DNA metabolic process in which a DNA strand is synthesized by adding nucleotides to the 3' end of an existing DNA stand. (Gene Ontology, GO_0060383)
negative regulation of anion channel activity: GOPC, TCAF2
  Any process that stops, prevents, or reduces the frequency, rate, or extent of the anion channel activity. (Gene Ontology, GO_0010360)
zinc ion import into mitochondrion: SLC30A2
zinc ion import into lysosome: AP3D1, SLC30A2, SLC30A3, SLC30A4
regulation of guanylate cyclase activity: GUCA1ANB-GUCA1A, NANOS3, RD3
  Any process that modulates the frequency, rate or extent of guanylate cyclase activity. (Gene Ontology, GO_0031282)
amylin receptor signaling pathway: CALCA, CALCR, IAPP, RAMP1, RAMP2, RAMP3
